Organism: Arabidopsis thaliana
Source: Plant Cistrome DAP-seq (O'Malley et al. 2016)
Assay: DAP-seq on native, methylated leaf genomic DNA
Peaks: 244
Target rule: peak summit from 1,000 bp upstream to 200 bp downstream of the gene start

Genes with a peak near their start (79):
AT5G23535, AT5G40340, CRCK2, AT4G32080, SPL12, LGT8, AT4G25670, AT1G76405, BPS2, AT5G02660, AT5G51900, AT4G33390, MKK6, AT3G62310, AT2G35450, PCAP1, ABCG25, BZIP53, CXE18, ENOC, AT1G03020, AT1G31370, DUO1, AT2G01020, MYB70,
AGP1, AT2G01820, AT1G16290, AT5G22550, AT2G01023, AT5G65900, RIC3, AT1G30690, MLP329, AT2G01021, TOM2A, AT4G20250, AT5G19740, AT1G76620, AT2G47780, LGT9, AT3G62422, TPS7, AT4G08949, TUB7, AT4G16970, EXL2, AT4G25672, AT1G03022, AGP21,
AT1G10020, AT3G41979, AT1G22680, AT5G47020, Cand1, AT5G44310, LCBK2, AT2G35460, AT4G31410, AT1G22690, AT5G56590, TPL, AT3G58640, ALS3, AT1G76400, AT3G60470, AT1G22882, GAPCP-2, AT3G41761, MAP18, AT4G31408, AT2G36370, AT5G58400, AT3G55700, AT5G10340,
AT4G27850, WRKY35, AT5G61997, AT1G54215

Regulon: AT1G06070 binding targets
Family: bZIP
Product: Basic-leucine zipper (bZIP) transcription factor family protein
GEO sample: GSM1925811
